Organism: Homo sapiens
Source: Harmonizome dataset HMDB Metabolites of Enzymes
Set type: metabolite
Association: protein-metabolite associations by manual literature curation
Measurement: association by literature curation

Genes (34):
LIPC, PNLIP, CD36, LIPG, MOGAT2, PLB1, LIPE, DGAT2, DGAT1, LIPA, CES1, PNPLA4, APOC3, LPL, MTTP, MGLL, P4HB, CETP, PNPLA3, CPT2, MOGAT3, MOGAT1, APOB, APOA5, PNLIPRP1,
CPT1A, APOE, SLC27A1, APOA1, LIPF, PNLIPRP2, CEL, APOA4, CPT1B

Set: TG(20:1(11Z)/20:3(5Z,8Z,11Z)/20:4(8Z,11Z,14Z,17Z))
Link: http://www.hmdb.ca/metabolites/HMDB50542
